microRNA set: GO0006807 nitrogen compound metabolic process
Species: Mus musculus
Database: miEAA, miRWalk GO mature

microRNAs (7):
- mmu-let-7b-5p
- mmu-miR-149-5p
- mmu-miR-340-5p
- mmu-miR-30e-5p
- mmu-miR-758-3p
- mmu-miR-501-3p
- mmu-miR-7b-5p
